SAG (Homo sapiens): relations recorded in curated interaction databases

SAG interacts with ADRA1B (HPRD) [PMID 8617782]; ARRB1 (IntAct/BioGRID) [PMID 17620599, 28514442, 33961781]; ARRB2 (IntAct/BioGRID) [PMID 17620599]; CHRM2 (HPRD) [PMID 10952973]; CLK3 (IntAct/BioGRID) [PMID 32296183]; HK2 (BioGRID) [PMID 32564010]; RHO (BioGRID/HPRD) [PMID 1917988]; RIGI (BioGRID) [PMID 32513696].